# PMC9528698-NIHMS1835045-supplement-Supp Table 27 4.xlsx-TTN control-Gene TTN

Organism: Homo sapiens
Source: Enrichr library Rummagene kinases
Set type: gene sets mined from supplementary tables of open-access papers
Resource: https://rummagene.com/

Genes (177):
ABCA5, ABCA6, ABHD3, ABTB2, ADAM33, ADARB2, AFF1, AFF3, AKT3, ALDH1L1, ALDH1L2, ANKRD33B, ANKS1A, ARGLU1, ARHGAP10, ARHGAP44, ARHGEF7, ARL15, ATOSA, ATP10A, ATP10D, BEND7, BICC1, BICD1, BMP2,
BTRC, C2CD5, CARMIL1, CCDC28A, CCND3, CCNH, CDK8, CDS2, CEP350, CEP95, CLMN, CPEB3, CPM, CSAD, CSRNP3, CTDSPL, DENND1A, DENND3, DIP2C, DNAI4, DOCK11, DOCK9, DOK6, ECHDC2, EFNB2,
EGFR, ERC1, EVA1C, FAM149A, FBXO32, FBXO34, FBXW4, FGFR1, FHL5, FILIP1, FKBP5, FLT1, FOXN3, FOXO1, FOXO3, FUT8, FYN, GHR, GRB10, GSAP, HAPLN2, ICA1L, IL1RAPL1, IRAK3, ITGA4,
JADE1, JAK1, KALRN, KAT2B, KCNAB1, KCNQ3, KIF13A, KLF12, KLF15, KLF7, LAMA2, LAMB1, LARGE1, LPGAT1, MAN1A1, MAP3K3, MAPK10, MB, MBOAT1, MED13L, MERTK, MOB3B, MTARC1, MTSS1, MYO5A,
NAALADL2, NCOA2, NCOA3, NCOA7, NFASC, NFIA, NHSL1, NPAS3, NPPB, NRK, OSBPL9, P2RY14, PAM, PCDH9, PID1, PIP4K2A, PLD5, PLXDC2, PLXNA2, PPIP5K2, PPP1CB, PREX2, PTPN13, PTPN14, PTPRG,
PWWP3B, QSER1, RAB8B, RABL6, RAPGEF5, RASAL2, RBM33, RCAN2, REPS2, RGS7BP, RNF115, RNF180, RPS6KA2, SAMHD1, SCN7A, SGMS1, SHOC1, SIL1, SLC25A29, SLC38A11, SLC38A2, SLC4A7, SLC9A9, SPSB1, SRGAP1,
SSBP3, STK39, TAF5L, TBC1D1, TBCK, TENT4B, TFDP2, THSD7A, TIPARP, TLK1, TMTC1, TNS3, TOGARAM2, TOX2, TPM1, TRABD2B, TRIO, TTC21B, TUBGCP5, UPB1, UPP2, VRK2, WDFY3, ZBTB16, ZFAND5,
ZNF704, ZRANB1

Study: PMC9528698
